Gene list: GOBP_CHONDROITIN_SULFATE_PROTEOGLYCAN_BIOSYNTHETIC_PROCESS
Species: Homo sapiens
Database: MSigDB 2026.2.Hs, GO biological process
Description: chondroitin sulfate proteoglycan biosynthetic process
Exact source: GO:0050650

Members (24):
B3GALT6, B3GAT1, B3GAT2, B3GAT3, B4GALT7, CHPF, CHPF2, CHST11, CHST12, CHST13, CHST15, CHST3, CHST7, CHST9, CHSY1, CHSY3, CSGALNACT1, CSGALNACT2, PXYLP1, SLC35B2, UGDH, UST, XYLT1, XYLT2
